# proteasome core complex

Organism: Arabidopsis thaliana
Source: Gene Ontology annotations
Aspect: cellular component
Evidence codes: IEA electronic annotation; TAS traceable author statement

A multisubunit barrel shaped endoprotease complex, which is the core of the proteasome complex.

Genes annotated directly (24):
- AT1G79210 (N-terminal nucleophile aminohydrolases (Ntn hydrolases) superfamily protein): part of, IEA
- AT3G26340 (N-terminal nucleophile aminohydrolases (Ntn hydrolases) superfamily protein): part of, IEA
- AT4G15165 (N-terminal nucleophile aminohydrolases (Ntn hydrolases) superfamily protein): part of, IEA
- PAA1: part of, TAS PMID:9373170; TAS PMID:9611183; IEA
- PAA2: part of, TAS PMID:9373170; TAS PMID:9611183; IEA
- PAB1: part of, TAS PMID:9373170; TAS PMID:9611183; IEA
- PAC1 (20S proteasome alpha subunit C1): part of, TAS PMID:9373170; TAS PMID:9611183; IEA
- PAD1 (20S proteasome alpha subunit PAD1): part of, TAS PMID:9373170; TAS PMID:9611183; IEA
- PAD2 (proteasome alpha subunit D2): part of, TAS PMID:9373170; TAS PMID:9611183; IEA
- PAE1 (20S proteasome alpha subunit E1): part of, TAS PMID:9373170; TAS PMID:9611183; IEA
- PAE2 (20S proteasome alpha subunit E2): part of, TAS PMID:9373170; TAS PMID:9611183; IEA
- PAF1 (proteasome alpha subunit F1): part of, TAS PMID:9373170; TAS PMID:9611183; IEA
- PAF2 (20S proteasome alpha subunit F2): part of, TAS PMID:9373170; TAS PMID:9611183; IEA
- PAG1 (20S proteasome alpha subunit G1): part of, TAS PMID:9373170; TAS PMID:9611183; IEA
- PBA1 (N-terminal nucleophile aminohydrolases (Ntn hydrolases) superfamily protein): part of, TAS PMID:9373170; TAS PMID:9611183; IEA
- PBB1 (N-terminal nucleophile aminohydrolases (Ntn hydrolases) superfamily protein): part of, TAS PMID:9373170; TAS PMID:9611183; IEA
- PBB2 (20S proteasome beta subunit PBB2): part of, TAS PMID:9373170; TAS PMID:9611183; IEA
- PBC1 (proteasome beta subunit C1): part of, TAS PMID:9373170; TAS PMID:9611183; IEA
- PBC2 (20S proteasome beta subunit C2): part of, TAS PMID:9373170; TAS PMID:9611183; IEA
- PBD1 (20S proteasome beta subunit D1): part of, TAS PMID:9373170; TAS PMID:9611183; IEA
- PBD2 (20S proteasome beta subunit D2): part of, TAS PMID:9373170; TAS PMID:9611183; IEA
- PBE1 (20S proteasome beta subunit E1): part of, TAS PMID:9373170; TAS PMID:9611183; IEA
- PBF1 (N-terminal nucleophile aminohydrolases (Ntn hydrolases) superfamily protein): part of, TAS PMID:9373170; TAS PMID:9611183; IEA
- PBG1 (20S proteasome beta subunit G1): part of, TAS PMID:9373170; TAS PMID:9611183; IEA

Identifier: GO:0005839
Synonyms: macropain
Parent terms: is a intracellular protein-containing complex; is a catalytic complex; part of proteasome complex
Child terms with annotated genes: proteasome core complex, alpha-subunit complex (13); proteasome core complex, beta-subunit complex (11)
